GO term: regulation of cardiac conduction
Species: Sus scrofa
Database: Gene Ontology annotations
Description: Any process that modulates the frequency, rate or extent of cardiac conduction.
Identifier: GO:1903779
Parent terms: is a regulation of heart contraction
Regulates: regulates cardiac conduction
Child terms with annotated genes: regulation of atrial cardiac muscle cell action potential (3)
Aspect: biological process
Evidence codes: IEA electronic annotation

Genes annotated directly (3):
- ACE2 (angiotensin converting enzyme 2): involved in, IEA
- TNNI3K (TNNI3 interacting kinase): involved in, IEA
- AGT (angiotensinogen): involved in, IEA

Further genes annotated to more specific terms (3):
- ANK2 (ankyrin 2)
- GJA5 (gap junction protein alpha 5)
- RYR2 (ryanodine receptor 2)
